Organism: Danio rerio
Source: ZFIN single-gene phenotypes, by affected structure or process
Aspect: biological process

Genes whose perturbation gives this phenotype (2):
- tsc2 (TSC complex subunit 2): (disrupted) tsc2<vu242/vu242> ZDB-PUB-170911-1
- scn1lab (sodium channel, voltage-gated, type I like, alpha b): (disrupted) scn1lab<s552/s552> (TL) ZDB-PUB-170422-8

Phenotype: regulation of action potential firing pattern
Any process that regulates the temporal pattern of a sequence of action potentials in a neuron.
Identifier: GO:0099608
Synonyms: spike train sculpting
Parent terms: is a regulation of action potential
Regulates: regulates spike train
